PD226232
Homo sapiens, Probes & Drugs

Targets (5):
- ALDH1A1 (aldehyde dehydrogenase 1 family member A1): biochemical pActivity 5.5
- AMPC: biochemical pActivity 5.1
- KDM4E (lysine demethylase 4E): biochemical pActivity 6.15
- KMT2A (lysine methyltransferase 2A): biochemical pActivity 4.9
- MEN1 (menin 1): biochemical pActivity 4.9
